# ZNF665 (zinc finger protein 665)

Organism: Homo sapiens
Source: ChEA3 tissue library, brain
Content: genes co-expressed with the factor in samples of this tissue

Co-expressed genes (300):
KCNK6, CYP1A2, GALR1, IKZF3, SLFN12L, TMEM105, PTGIR, TNFRSF9, RP1-76C18.1, TCF23, NIBAN3, CA5A, GSDMA, TMEM236, PARP15, TRIM72, CTCFL, UGT2A1, RP11-307A17.2, SACK1F, MARCKSL1P2, ACSM2B, LINC02898, EFCAB3, RP11-749H20.3,
KLRK1, PGBD4, SPN, SAG, REXO1L1P, TRIM73, IYD, ZNF969P, CYP4F8, UPB1, RDH16, FBXO48, CABP4, HCAR1, GGT6, RP11-153M7.3, ZC3H11D, CYSLTR1, C4orf36, SH2D3A, PDE6A, KIR3DX1, PCDHGA1, FCAR, OLA1P3,
UGT1A1, CCDC122, TOGARAM2, C5AR2, ZNF835, DELEC1, KLRD1, NPFFR1, ANKRD10, F2RL3, NANOG, MDM4, LDHAL6CP, MMS22L, CASP14, GRAMD4P3, ZNF333, NCMAP, ATP8B3, RP11-286N22.8, AC073065.3, TMPRSS11B, NUGGC, PCBD2, AMD1P4,
RP11-10O17.1, ZNF716, CIROZ, ZNF785, PAN3, ANKS4B, POLR2J3, AC156455.2, HTN1, NXNL2, ZNF713, SHISAL2A, TRA2A, DSG3, FAM221A, C2orf81, TLCD2, SLC30A2, TRAPPC3L, USHBP1, ANKLE1, CA5B, TCAF2, EYS, ADH4,
GABPB2, TMEM154, SCIN, CRX, ZNF793, SREK1, RP11-568K15.1, AICDA, RP11-169L17.3, SPATA6L, MTHFD2P1, CFAP69, PKD1L2, ZC3H12D, ACSM3, PTPN7, DAAM1, CASP10, CFAP107, SLC25A45, CNKSR3, GLB1L3, KCNA7, AL365202.1, HERC2P8,
ZNF774, HERC2P5, TMEM212, ZNF99, PDK1, ARID2, SLC14A2, RP1-217P22.2, MYLK3, HSD17B2, RP5-1063M23.3, ADGRF1, MRPS17P1, CTD-2206N4.4, KCNE1, LRRC74B, ACSM2A, HTRA4, EMP2, ALPK1, KCNE4, TNFAIP8, RP11-386I23.1, CCL28, RP11-551L14.4,
SH2D6, C1orf56, NECTIN4, ZBTB8B, POU2AF1, SLC5A1, C4BPB, DENND2C, PTBP2, RP11-229P13.2, FCN1, SEC14L6, RANBP17, CTC-281F24.3, FCRL2, PRRG4, CASP2, SLC22A25, GCNT3, XKR5, GTF2IP7, RHOH, RP4-635E18.9, OR7D2, ARHGAP15,
CCDC38, PINLYP, MIXL1, ZNF383, DOCK8-AS1, PTGR3, TIGD1, STMND1, ZNF442, HYAL4, LY9, INSL6, TASL, CNOT9, ADGRE2, MEFV, HAMP, POTEC, XKR9, CEP162, RP11-597G23.1, LDHC, MEIOC, RP11-484L7.2, CYP3A5,
RP11-153I24.5, IL12RB1, MCOLN3, SERPINA10, MRLN, ZNF431, ZNF554, LSM12, TECRL, EPPIN, MARVELD2, SLC9A4, KLK10, AL354828.1, RP5-1000K24.2, AP002962.1, CTD-2554C21.2, AKR1B15, FMO5, INTS6, C16orf54, TMPRSS4, MTPAP, CRACR2A, C6orf132,
GBP4, METTL21EP, ZNF674, ZNF286A, WHAMMP3, SMIM31, PLIN5, DCLRE1C, DHRS2, HTN3, SMG1P4, MORN3, EFCAB6, CHST5, WFDC1, AC016712.1, IL21R, GSG1, ZNF26, CCDC150, SLC19A3, ZBTB8A, DYNAP, FAM110D, MR1,
CD84, TPH2, LYL1, ZNF562, RP11-490K7.4, RASEF, ZNF121, TSLIG3C, ZNF101, MYOM3, CTC-543D15.1, RP11-1016B18.1, ASB3, KLHL6, NOS1, CEACAM1, LHFPL5, RNF125, NUP107, SIGLEC10, GRM6, STRN3, ZBTB25, SRSF3, GFI1B,
TNRC6B, KLC3, GADL1, ASB4, ALG14, ITK, NBPF14, PDE4C, OLA1P2, HELB, ADGRD2, G6PC1, FAM227A, TOR1AIP2, TRIM38, OPRD1, ZNF66, MCOLN2, OPHN1, CSNK1A1, PPP5D1P, MDS2, PNLIPRP1, GCSAML, HNRNPA1P54
